Organism: Danio rerio
Source: Gene Ontology annotations
Aspect: biological process
Evidence codes: IBA biological aspect of ancestor

Genes annotated directly (1):
- cdc45 (CDC45 cell division cycle 45 homolog (S. cerevisiae)): involved in, IBA

GO term: mitotic DNA replication preinitiation complex assembly
Any DNA replication preinitiation complex assembly that is involved in mitotic cell cycle.
Identifier: GO:1902977
Synonyms: DNA replication preinitiation complex formation involved in mitotic cell cycle; pre-IC complex assembly involved in mitotic cell cycle
Parent terms: is a DNA replication preinitiation complex assembly; is a mitotic cell cycle process; part of mitotic DNA replication
